microRNA: mmu-miR-18a-3p
Species: Mus musculus
Database: DIANA-TarBase v9

Targets supported by HITS-CLIP (60):
- Asph (aspartate-beta-hydroxylase)
- Sertad3 (SERTA domain containing 3)
- Gsk3b (glycogen synthase kinase 3 beta)
- Gigyf1 (GRB10 interacting GYF protein 1)
- Hectd4 (HECT domain E3 ubiquitin protein ligase 4)
- Zbed6 (zinc finger, BED type containing 6)
- Ap1g1 (adaptor protein complex AP-1, gamma 1 subunit)
- Atxn7 (ataxin 7)
- Ubn1 (ubinuclein 1)
- Sdc4 (syndecan 4)
- Nup214 (nucleoporin 214)
- Gramd1b (GRAM domain containing 1B)
- Suco (SUN domain containing ossification factor)
- Huwe1 (HECT, UBA and WWE domain containing 1)
- Ptprj (protein tyrosine phosphatase receptor type J)
- Map4 (microtubule-associated protein 4)
- Znfx1 (zinc finger, NFX1-type containing 1)
- Ctcf (CCCTC-binding factor)
- Inppl1 (inositol polyphosphate phosphatase-like 1)
- Appbp2 (amyloid beta precursor protein binding protein 2)
- Nptn (neuroplastin)
- Srrm2 (serine/arginine repetitive matrix 2)
- Shtn1 (shootin 1)
- Notch2 (notch 2)
- Kat6a (K(lysine) acetyltransferase 6A)
- Zfp292 (zinc finger protein 292)
- Nckap1l (NCK associated protein 1 like)
- Erf (Ets2 repressor factor)
- Cnot1 (CCR4-NOT transcription complex, subunit 1)
- Rnf213 (ring finger protein 213)
- Galk2 (galactokinase 2)
- Bdp1 (B double prime 1, subunit of RNA polymerase III transcription initiation factor IIIB)
- Zbtb21 (zinc finger and BTB domain containing 21)
- Clta (clathrin light chain A)
- Etv3 (ets variant 3)
- Macf1 (microtubule-actin crosslinking factor 1)
- Bms1 (BMS1, ribosome biogenesis factor)
- Ttl (tubulin tyrosine ligase)
- Crebbp (CREB binding protein)
- Hif1a (hypoxia inducible factor 1, alpha subunit)
- Kpna1 (karyopherin subunit alpha 1)
- Mob4 (MOB family member 4, phocein)
- Ivns1abp (influenza virus NS1A binding protein)
- Rab40c (Rab40C, member RAS oncogene family)
- Rb1cc1 (RB1-inducible coiled-coil 1)
- Gsn (gelsolin)
- Ppp2r2a (protein phosphatase 2, regulatory subunit B, alpha)
- Tor1aip2 (torsin A interacting protein 2)
- Myo1e (myosin IE)
- Chd7 (chromodomain helicase DNA binding protein 7)
- Cltc (clathrin heavy chain)
- Dock10 (dedicator of cytokinesis 10)
- Cnot2 (CCR4-NOT transcription complex, subunit 2)
- Unk (unkempt family zinc finger)
- C1qb (complement component 1, q subcomponent, beta polypeptide)
- Tet3 (tet methylcytosine dioxygenase 3)
- Daam1 (dishevelled associated activator of morphogenesis 1)
- Mcl1 (myeloid cell leukemia sequence 1)
- Kmt2d (lysine (K)-specific methyltransferase 2D)
- Smarca2 (SWI/SNF related BAF chromatin remodeling complex subunit ATPase 2)

Targets supported by HITS-CLIP, qCLASH (2):
Wbp2, Rab10

Targets supported by qCLASH (41):
- Rps6ka1 (ribosomal protein S6 kinase A1)
- Ywhae (tyrosine 3-monooxygenase/tryptophan 5-monooxygenase activation protein, epsilon polypeptide)
- Phrf1 (PHD and ring finger domains 1)
- Rpl4 (ribosomal protein L4)
- Hmgn1 (high mobility group nucleosomal binding domain 1)
- Vps13c (vacuolar protein sorting 13C)
- Or5w19 (olfactory receptor family 5 subfamily W member 19)
- Srpk1 (serine/arginine-rich protein specific kinase 1)
- Ccl7 (C-C motif chemokine ligand 7)
- Las1l (LAS1-like (S. cerevisiae))
- Nvl (nuclear VCP-like)
- Dynlrb1 (dynein light chain roadblock-type 1)
- Hspa9 (heat shock protein family A (Hsp70) member 9)
- Rpl5 (ribosomal protein L5)
- Ubb (ubiquitin B)
- Sucla2 (succinate-Coenzyme A ligase, ADP-forming, beta subunit)
- Prpf8 (pre-mRNA processing factor 8)
- Cfl1 (cofilin 1, non-muscle)
- Map2k7 (mitogen-activated protein kinase kinase 7)
- Pabpc1 (poly(A) binding protein, cytoplasmic 1)
- Coxfa4 (cytochrome c oxidase associated subunit FA4)
- Bptf (bromodomain PHD finger transcription factor)
- Sez6l (seizure related 6 homolog like)
- Pou2af1 (POU domain, class 2, associating factor 1)
- Tmem245 (transmembrane protein 245)
- Mob1b (MOB kinase activator 1B)
- Mapk1 (mitogen-activated protein kinase 1)
- Rassf1 (Ras association (RalGDS/AF-6) domain family member 1)
- Atl3 (atlastin GTPase 3)
- Lin9 (lin-9 DREAM MuvB core complex component)
- Rbm33 (RNA binding motif protein 33)
- Npm1 (nucleophosmin 1)
- Lars1 (leucyl-tRNA synthetase 1)
- Prps2 (phosphoribosyl pyrophosphate synthetase 2)
- Cnot10 (CCR4-NOT transcription complex, subunit 10)
- Map4k5 (mitogen-activated protein kinase kinase kinase kinase 5)
- Hs1bp3 (HCLS1 binding protein 3)
- Baz2a (bromodomain adjacent to zinc finger domain, 2A)
- Fuca1 (fucosidase, alpha-L- 1, tissue)
- Nup85 (nucleoporin 85)
- Laptm4a (lysosomal-associated protein transmembrane 4A)
